Organism: Mus musculus
Source: miEAA, miRTarBase mature

microRNAs (8):
mmu-miR-212-3p, mmu-miR-129-5p, mmu-miR-1960, mmu-miR-132-3p, mmu-miR-302c-3p, mmu-miR-450b-5p, mmu-miR-669b-5p, mmu-miR-5101

microRNA set: Cdh4
